Organism: Xenopus laevis
Source: Gene Ontology annotations
Aspect: cellular component
Evidence codes: IDA direct assay

Genes annotated directly (2):
- tpr.S: part of, IDA PMID:9024684
- zc3hc1.L (zinc finger, C3HC-type containing 1 L homeolog): part of, IDA PMID:34440706

GO term: nuclear pore nuclear basket
A filamentous, cage-like assembly on the nuclear face of the nuclear pore complex (NPC). In S. cerevisiae, Mlp1p and Mlp2p are two major components of the NPC nuclear basket. In vertebrates, Tpr is a major component.
Identifier: GO:0044615
Parent terms: is a nuclear protein-containing complex; part of nuclear pore
